Organism: Homo sapiens
Source: Harmonizome dataset ChEA Transcription Factor Targets 2022
Set type: transcription factor
Association: target gene-transcription factor associations from low-throughput or high-throughput transcription factor functional studies
Measurement: association by data aggregation

Genes (2624):
AAK1, AASS, ABCA1, ABCA12, ABCA13, ABCA9, ABCB1, ABCB5, ABCC1, ABCC12, ABCC5, ABCC9, ABCD2, ABCD4, ABHD2, ABHD5, ABI1, ABI3BP, ABLIM1, ACACA, ACAD10, ACAP2, ACCSL, ACE, ACO1,
ACSBG2, ACSM2B, ACSM4, ACSS2, ACTL6A, ACTN1, ACTR3B, ACVR1C, ACVR2A, ACVR2B, ACYP2, ADA, ADAM10, ADAM17, ADAM22, ADAM23, ADAM29, ADAMTS12, ADAMTS16, ADAMTS17, ADAMTS18, ADAMTS19, ADAMTS20, ADAMTS3, ADAMTS6,
ADAMTS9, ADAMTSL1, ADAP1, ADAR, ADCK1, ADCY1, ADCY8, ADCY9, ADK, ADM, ADM2, ADNP2, ADRB2, ADSL, AFF3, AFG3L2, AGAP1, AGAP3, AGBL4, AGFG1, AGPAT3, AGR3, AGRP, AGTPBP1, AGTR1,
AGXT2, AHCYL1, AHCYL2, AHI1, AHNAK2, AIG1, AIMP2, AK7, AKAP12, AKAP13, AKAP6, AKAP7, AKAP9, AKIRIN1, AKR7A3, AKT2, ALB, ALCAM, ALDH1A1, ALDH1L2, ALDOB, ALG10, ALG14, ALG5, ALK,
ALKBH3, ALOX12, ALOX5, ALPL, AMBRA1, AMD1, AMFR, AMIGO2, AMPD3, AMPH, ANAPC4, ANAPC5, ANK1, ANK2, ANKFN1, ANKHD1-EIF4EBP3, ANKIB1, ANKMY2, ANKRD11, ANKRD13B, ANKRD13C, ANKRD17, ANKRD28, ANKRD34C, ANKRD40,
ANKRD44, ANKRD55, ANKRD6, ANLN, ANO2, ANO3, ANO4, ANO5, ANP32B, ANTXR1, ANXA1, ANXA10, ANXA4, AOC3, AOX1, AP1M1, AP2A2, AP2B1, AP3B1, AP3S2, AP4E1, APBA2, APBB2, APC, APCDD1L,
API5, APOB, APOD, APOH, APP, APPBP2, APTX, AQP1, AQP12A, AQP8, ARGLU1, ARHGAP11B, ARHGAP15, ARHGAP18, ARHGAP21, ARHGAP24, ARHGAP26, ARHGEF10L, ARHGEF11, ARHGEF18, ARHGEF19, ARHGEF3, ARID1B, ARID4A, ARID5B,
ARIH1, ARL13B, ARL15, ARL6IP1, ARMC10, ARMC2, ARMC3, ARNT2, ARPC3, ARSG, ASAH1, ASB15, ASB18, ASB3, ASB4, ASNS, ASNSD1, ASPH, ASS1, ASTN2, ASXL1, ASXL2, ASZ1, ATAD2B, ATCAY,
ATE1, ATG4C, ATG5, ATG7, ATL2, ATP10A, ATP10D, ATP13A4, ATP1A4, ATP2B2, ATP2C2, ATP4A, ATP6V0E2, ATP8A1, ATP8A2, ATR, ATXN3, ATXN7L1, AUTS2, AVEN, AZF1, B3GALNT1, B4GALNT1, B4GALT1, B4GALT4,
BAAT, BACH2, BAG2, BARD1, BAZ2B, BBC3, BBS1, BBS2, BBS4, BBX, BCAS3, BCL2L1, BCL6, BDNF, BEST1, BEST3, BET1, BEX4, BHLHE40, BICC1, BICD1, BIN1, BIN2, BIRC6, BLK,
BMF, BMP5, BMPER, BMPR1A, BNIP3L, BPTF, BRD1, BRD7, BRSK2, BTF3, BTF3P11, BTLA, C1D, C1GALT1, C4BPA, C6, C8B, CA10, CA6, CAB39, CABLES2, CACHD1, CACNA1A, CACNA1C, CACNA1D,
CACNA2D1, CACNA2D2, CACNA2D3, CACNB4, CADPS, CADPS2, CALCOCO2, CALCR, CALD1, CALM1, CAMK2B, CAMK4, CAMKK1, CAMTA1, CANT1, CAPN12, CAPN2, CAPN8, CAPN9, CAPRIN1, CAPZB, CARD6, CASP6, CASP8, CASP8AP2,
CASR, CASZ1, CAV1, CAV2, CBFA2T2, CBLB, CBLN4, CBX4, CCDC102B, CCDC12, CCDC14, CCDC148, CCDC57, CCDC60, CCDC63, CCDC68, CCDC69, CCDC73, CCDC85A, CCDC88C, CCDC91, CCL19, CCL8, CCM2, CCNA1,
CCR1, CCR3, CCR8, CCT5, CCT6B, CD109, CD180, CD2, CD200, CD200R1L, CD274, CD33, CD36, CD38, CD7, CDC14A, CDC27, CDC42BPA, CDC42EP5, CDC50B, CDC5L, CDCA7, CDH10, CDH12, CDH13,
CDH18, CDH22, CDH26, CDH3, CDH4, CDH6, CDH8, CDK5, CDK5R2, CDK5RAP2, CDK6, CDK7, CDKN2C, CEACAM1, CEACAM18, CEACAM21, CELSR1, CELSR3, CENPF, CENPH, CENPK, CENPT, CEP152, CEP350, CETN3,
CETP, CFAP144, CFDP1, CFTR, CHAF1A, CHCHD3, CHCHD6, CHD2, CHD4, CHD6, CHD9, CHIC2, CHN2, CHODL, CHRM2, CHRM3, CHST11, CHST3, CHST6, CIB3, CIITA, CKAP2L, CKMT1B, CKMT2, CLDN1,
CLDN18, CLDND1, CLEC16A, CLEC18C, CLEC1B, CLIC5, CLMN, CLNK, CLNS1A, CLOCK, CLSTN1, CLTC, CLU, CLYBL, CMIP, CMTM1, CNBP, CNGB3, CNKSR2, CNOT4, CNTF, CNTLN, CNTN1, CNTN3, CNTN4,
CNTN5, CNTN6, CNTNAP2, CNTNAP4, CNTNAP5, COBL, COG3, COG5, COG6, COL11A1, COL13A1, COL14A1, COL21A1, COL23A1, COL27A1, COL6A1, COLQ, COMMD1, COMMD10, COPB1, COPG2, COPS2, COPZ2, CORIN, CORO2B,
COX18, CPA1, CPAP, CPB2, CPEB1, CPEB2, CPEB3, CPLX2, CPN2, CPNE1, CPNE4, CPNE8, CPPED1, CPS1, CPSF6, CPT1A, CR2, CREB1, CREB3L2, CREB3L3, CREB5, CREBL2, CRH, CRHBP, CRISP2,
CRISPLD2, CRTC1, CRTC3, CRYBG3, CRYGS, CRYM, CSAD, CSGALNACT1, CSMD1, CSMD2, CSMD3, CSNK2A1, CSNK2A2, CT47A6, CTAGE1, CTCFL, CTDSPL, CTDSPL2, CTNNA1, CTNNA2, CTNNA3, CTNNAL1, CTNNBIP1, CTNNBL1, CTNND2,
CTR9, CTSK, CTSS, CTSZ, CTTNBP2, CTXN3, CUBN, CUL2, CUX1, CUX2, CWH43, CX3CL1, CXCL12, CXCL2, CYB5B, CYBRD1, CYLD, CYP27B1, CYP2A6, CYP2B6, CYP2C19, CYP2J2, CYP39A1, CYP8B1, CYTL1,
CYYR1, DAAM1, DAB1, DAG1, DAGLA, DAP, DAPK1, DAPK2, DAZAP1, DAZL, DCAF16, DCAF17, DCAF4L2, DCAF5, DCAF7, DCC, DCDC1, DCHS2, DCLK1, DCP1B, DCTN4, DCUN1D4, DDAH1, DDB2, DDC,
DDIT3, DDIT4, DDR2, DDX11, DDX31, DDX52, DDX59, DDX60L, DEFB115, DENND1A, DENND1B, DENND2A, DENND2C, DENR, DERA, DERL2, DGCR6, DGKB, DGKD, DGKG, DGKI, DHRS2, DHRS7, DHX34, DHX35,
DIAPH1, DIAPH2, DIAPH3, DIP2C, DIS3L, DIS3L2, DISC1, DKK3, DLG2, DLG5, DLGAP1, DLGAP4, DLK1, DLX3, DMBX1, DMD, DMGDH, DMTF1, DMXL2, DNAH11, DNAH12, DNAH14, DNAH2, DNAH5, DNAH7,
DNAI1, DNAJC16, DNAJC7, DNASE1L3, DNER, DOCK2, DOCK3, DOCK4, DOCK5, DOCK7, DOCK8, DOCK9, DOK5, DPF3, DPH3, DPP10, DPP6, DPP9, DPPA2, DPPA3, DPRX, DPY19L3, DPYS, DPYSL5, DRAM2,
DRG2, DSC1, DSN1, DST, DTNB, DTNBP1, DTWD2, DTX1, DUSP10, DUSP14, DUSP16, DUSP19, DYM, DYNC1H1, DYNC1I1, DYNLL1, DYRK2, DYSF, DZIP1, DZIP3, E2F3, EBF1, ECE1, ECT2, EDIL3,
EDN3, EED, EEF1E1, EEF1G, EEFSEC, EEIG2, EFCAB3, EFEMP1, EFHD2, EFNA5, EFR3A, EGFL7, EHBP1, EHHADH, EHMT1, EIF1, EIF2AK2, EIF2B3, EIF4G3, EIF5A2, EIF5B, ELAVL4, ELF1, ELL2, ELMO1,
ELOVL5, EMILIN2, EML1, EML2, EML6, EMP1, EMP2, EN2, ENC1, ENOX1, ENPP1, ENPP3, ENTPD1, ENTPD7, EPAS1, EPB41, EPB41L2, EPB41L3, EPB41L4A, EPB41L4B, EPC2, EPHA1, EPHA5, EPHA6, EPHB2,
EPM2A, EPN2, EPS15, EPS8, ERAP2, ERBB4, ERC1, ERC2, ERCC4, ERCC5, ERCC6, ERCC8, ERGIC1, ERI1, ESR2, ESRRG, ESYT2, ESYT3, ETFB, ETFDH, ETV1, ETV5, ETV6, EVI5, EVI5L,
EVX2, EXD3, EXO1, EXOC4, EXOC6, EXOC6B, EXOC7, EXT1, EYA4, EYS, EZH2, F13A1, FA2H, FAM114A1, FAM117A, FAM120B, FAM135B, FAM13A, FAM13C, FAM168A, FAM25A, FAM43B, FAM89A, FAM9C, FAR1,
FAR2, FAT3, FBLN2, FBN1, FBXL13, FBXL14, FBXL2, FBXL20, FBXL4, FBXL7, FBXO28, FBXO31, FBXO41, FBXO45, FBXO47, FBXW11, FBXW7, FBXW8, FEZ2, FFAR2, FGD4, FGF10, FGF12, FGF13, FGF14,
FGF19, FGG, FGGY, FHDC1, FHIT, FHOD3, FICD, FJX1, FKTN, FLAD1, FLRT2, FLVCR1, FN1, FN3KRP, FNBP1, FNBP4, FNDC1, FNDC3B, FNTA, FOLH1, FOSB, FOXD3, FOXN3, FOXP1, FREM1,
FRG1, FRG2C, FRMD3, FRMD4A, FRMPD2, FRS2, FRYL, FSD1L, FSHR, FSIP1, FSTL4, FSTL5, FTO, FUBP3, FUCA1, FUT8, FXR1, FYN, FZD6, GABBR2, GABPA, GABRA2, GABRA4, GABRA5, GABRA6,
GABRB1, GABRB3, GABRG2, GAD1, GADD45B, GADL1, GALNT1, GALNT10, GALNT13, GALNT2, GALNTL5, GALNTL6, GAN, GART, GATAD2A, GBA1LP, GBE1, GBP2, GCH1, GCKR, GCLC, GCNT4, GFM2, GFPT2, GGNBP2,
GHR, GIMAP6, GIP, GIT2, GJA1, GJA5, GJA9, GJC2, GKN2, GLCCI1, GLDC, GLDN, GLI3, GLIS1, GLIS3, GLRA2, GLS, GLYCTK, GMDS, GML, GMPS, GNA14, GNAO1, GNAQ, GNB4,
GNE, GNG12, GNG7, GNL3L, GNPDA1, GNPTAB, GOLGA4, GOLIM4, GOSR2, GPATCH2, GPATCH3, GPATCH8, GPBP1, GPC5, GPC6, GPD2, GPHN, GPI, GPM6B, GPR132, GPR142, GPR156, GPR157, GPR160, GPR176,
GPR37, GPRC5A, GPRC6A, GRAMD1C, GRAP2, GRHPR, GRID1, GRIK3, GRIN2B, GRIN3A, GRM1, GRM7, GRM8, GRSF1, GSG1L, GSK3B, GSN, GSPT2, GSTA1, GSTA3, GTF2E2, GTF2F2, GTF2H1, GTF2H5, GTSF1L,
GUSB, GYS2, HAAO, HABP4, HACL2, HADHA, HAPLN1, HAS2, HAUS8, HBD, HBS1L, HCRTR2, HDAC4, HDAC5, HDLBP, HEATR3, HEATR4, HECTD3, HECW1, HECW2, HELZ, HES1, HEXA, HEY2, HFM1,
HGSNAT, HHAT, HHIP, HHIPL1, HIBADH, HIBCH, HIPK2, HIPK3, HIVEP3, HK2, HLA-B, HM13, HMBOX1, HMGA2, HMGCLL1, HMGCR, HMGN1, HMGXB4, HNF1B, HNF4A, HOOK3, HOPX, HOXA6, HPS3, HPSE2,
HS3ST6, HS6ST3, HSD11B1, HSD17B12, HSD17B3, HSF2, HSPA4, HSPA4L, HSPB3, HTR1D, HTR2C, HTR7, HTT, HUWE1, HYDIN, IARS2, IBSP, ID2, IDE, IDO1, IDS, IFITM1, IFT122, IFT81, IGBP1,
IGF2BP2, IGFBP2, IGFBP7, IGFL3, IGFL4, IGSF11, IKBKE, IKZF1, IKZF2, IL12RB2, IL13RA1, IL15, IL17RD, IL1B, IL1RAP, IL1RAPL1, IL1RAPL2, IL21R, IL23R, IL31RA, IL33R, IL36R, IL4R, IL5, IL6,
IMMT, IMPG2, INO80, INO80C, INPP4B, INPP5B, INPP5D, INSC, INSL3, INSL4, INTS7, INTS9, IP6K1, IPO11, IQCB1, IQCF6, IQCH, IQCK, IQSEC1, IQUB, IRAK3, IREB2, IRF4, IRF6, IRGC,
IRX4, ITCH, ITFG1, ITGA11, ITGA2, ITGA3, ITGA4, ITGA6, ITGA9, ITGB1, ITGB3, ITPKB, ITPR1, ITPR2, JAK1, JAK2, JAKMIP1, JAM3, JAZF1, JDP2, JMJD1C, JMY, JPH1, JUP, KANK1,
KBTBD7, KCMF1, KCNA3, KCNAB1, KCNB1, KCNC3, KCND2, KCND3, KCNE2, KCNG2, KCNH1, KCNH5, KCNH7, KCNIP3, KCNIP4, KCNJ16, KCNJ6, KCNJ8, KCNK10, KCNK15, KCNK2, KCNK9, KCNMA1, KCNMB2, KCNMB3,
KCNN2, KCNQ3, KCNS2, KCNU1, KCNV2, KCTD15, KCTD18, KCTD3, KCTD8, KDELR1, KDM2B, KDM4B, KDM5A, KDM5B, KEL, KHDRBS1, KIAA0232, KIAA1217, KIAA1328, KIF12, KIF13B, KIF15, KIF18A, KIF18B, KIF1B,
KIF26B, KIF2A, KIF5A, KIF9, KIRREL3, KIT, KLC1, KLF2, KLF4, KLF7, KLHL14, KLHL25, KLHL31, KLHL32, KLHL36, KLHL7, KLK5, KLRG2, KPNA4, KPNA7, KPNB1, KRABD3, KRR1, KRT10, KRT78,
KRT8, KRT9, KRTAP15-1, KRTAP19-7, KRTAP3-1, KRTAP3-2, KRTAP5-10, L3MBTL3, LAMA2, LAMA3, LAMA4, LAMB1, LAMB4, LAPTM4A, LARP1B, LASP1, LATS1, LBH, LCA5, LCMT1, LCOR, LCP1, LDB2, LDLRAD3, LEKR1,
LEP, LEPR, LEUTX, LFNG, LGALS13, LGALS3BP, LGALS4, LGI2, LHCGR, LHFPL3, LHPP, LHX1, LHX2, LIAS, LIMCH1, LIN28B, LINGO1, LINS1, LIPG, LIPM, LMBR1, LMBRD2, LMCD1, LMLN, LMO2,
LMO7, LMOD3, LMTK2, LMX1A, LMX1B, LNPK, LNX2, LONP2, LPAR1, LPGAT1, LPP, LRBA, LRCH1, LRFN5, LRGUK, LRP1, LRP11, LRP1B, LRP2BP, LRP6, LRP8, LRPPRC, LRRC1, LRRC20, LRRC7,
LRRC8B, LRRFIP2, LRRIQ3, LRRK1, LRRK2, LRRN2, LRRTM4, LSAMP, LSM4, LSM6, LTBP1, LUC7L2, LUZP1, LUZP2, LY75, LYPLAL1, LYRM4, LYST, MAF, MAGEL2, MAGI1, MAGI2, MAGI3, MAMDC2, MAML3,
MAN1A1, MAN1C1, MAN2A1, MAN2A2, MANBA, MAOA, MAP1LC3C, MAP2, MAP2K1, MAP2K5, MAP2K6, MAP3K1, MAP4K4, MAPK14, MAPK3, MAPK4, MAPK9, MAPRE1, MARCKS, MARK3, MAS1, MAST2, MAST4, MAT2B, MAX,
MBD1, MBD2, MBL2, MBOAT2, MC4R, MCAT, MCC, MCCC2, MCF2, MCF2L2, MCFD2, MCHR2, MCM2, MCPH1, MCTP1, MDFIC, MDM4, MED1, MED12L, MED13, MED18, MED27, MED30, MED4, MED6,
MEF2A, MEGF11, MEGF9, MEIS2, MEMO1, MEOX2, MEP1A, MESP2, METTL2B, MFAP5, MFF, MFSD1, MFSD6, MGAM, MGAT4A, MGAT4C, MGAT5, MGLL, MGST1, MIB1, MIB2, MICAL2, MIER1, MINK1, MIPOL1,
MKRN3, MLPH, MLXIPL, MMADHC, MMEL1, MMP15, MMP24, MNAT1, MNS1, MOBP, MOCS2, MOGAT1, MON2, MORC1, MOXD1, MPHOSPH6, MPHOSPH9, MPPED2, MRFAP1, MRM1, MRPL19, MRPL21, MRPL3, MRPL38, MRPS23,
MRPS27, MRPS30, MSGN1, MSH3, MSI1, MSI2, MSN, MSRA, MSX1, MTHFD1L, MTIF3, MTMR14, MTMR2, MTUS1, MYEOV, MYH10, MYH11, MYH13, MYH15, MYL1, MYL4, MYO10, MYO15A, MYO16, MYO1B,
MYO1C, MYO1D, MYO3B, MYO7B, MYO9A, MYO9B, MYOF, MYOM2, MYRIP, MYSM1, MYT1L, N4BP1, NAALADL2, NACC2, NAGA, NAMPT, NAPA, NAT1, NAV2, NBEA, NBN, NBPF1, NCALD, NCAPG, NCAPG2,
NCKIPSD, NCOA2, NCOA6, NCOR2, NDFIP1, NDUFA9, NDUFB5, NDUFS3, NDUFS4, NEDD4L, NEFM, NEIL3, NEK1, NEK10, NEK11, NEK4, NELL1, NELL2, NEO1, NETO2, NF1, NFAT5, NFATC2, NFE2L1, NFIA,
NFKBIB, NID2, NKAIN1, NKAIN2, NKAIN3, NKTR, NKX2-3, NLGN1, NLRC5, NLRP12, NMNAT3, NMT1, NMUR1, NNT, NOG, NOL10, NOL11, NOL4, NOTO, NOX3, NPAS2, NPEPL1, NPEPPS, NPR2, NPVF,
NR2E1, NR2F1, NR3C1, NR3C2, NR4A2, NR6A1, NRG1, NRG2, NRG3, NRXN1, NRXN3, NSUN7, NT5C1B, NT5DC2, NT5E, NT5M, NTM, NTNG1, NTRK3, NTSR1, NUDT12, NUP133, NUP155, NUP160, NUP214,
NUP35, NUP98, NVL, NXNL2, NXPH1, NXPH2, NXPH3, OAS2, OASL, OBP2B, OCA2, OCIAD1, OCLN, ODF4, OGDHL, OLA1, OLFM3, OMA1, OOEP, OPA1, OPA3, OPCML, OPRM1, OR10J1, OR2K2,
OR2M2, OR2T4, OR4A47, OR4A5, OR4D9, OR4P4, OR51F1, OR51G1, OR51L1, OR52B2, OR52N5, OR56A5, OR5A2, OR5AK2, OR5B12, OR5B3, OR5L1, OR5T2, OR6A2, OR6C3, OR6C74, OR6C75, OR6N2, OR8I2, OR8J1,
OR8U8, OR9K2, ORMDL1, OSBPL10, OSBPL3, OSBPL6, OSBPL9, OSTM1, OTOA, OTOS, OTP, OTUD1, OTUD3, OXCT1, OXNAD1, OXSM, PACRG, PACRGL, PACS1, PAMR1, PANK3, PAPOLG, PAPPA, PAPSS2, PARD3,
PARD3B, PARD6B, PARN, PARP14, PARP8, PARVA, PASK, PAX2, PAX3, PAX6, PCBD2, PCCA, PCDH15, PCDH9, PCIF1, PCSK5, PDCD1LG2, PDE11A, PDE12, PDE1C, PDE3A, PDE3B, PDE4B, PDE4D, PDE4DIP,
PDE6A, PDE7B, PDE8B, PDGFA, PDGFC, PDHB, PDHX, PDIA4, PDK1, PDLIM3, PDPN, PDSS2, PDXDC1, PDZD2, PDZRN4, PELI2, PEPD, PEX1, PEX13, PEX3, PEX5, PEX5L, PFDN4, PFKFB2, PGBD5,
PGM1, PHACTR3, PHACTR4, PHC2, PHF12, PHF14, PHF20L1, PHF21A, PHLPP1, PHYHIPL, PI4K2B, PID1, PIGK, PIGN, PIK3C2A, PIK3C2G, PIK3C3, PIK3R3, PITPNB, PITPNC1, PITX2, PKD1L2, PKHD1, PKIA, PKIB,
PKIG, PKP1, PKP2, PKP4, PLA2G2F, PLA2G4A, PLA2G4F, PLA2G5, PLA2R1, PLAT, PLCD4, PLCE1, PLCG2, PLCL1, PLCL2, PLCXD3, PLD1, PLD5, PLEKHA7, PLEKHA8P1, PLEKHF1, PLEKHF2, PLEKHG4, PLEKHM1, PLEKHM3,
PLIN1, PLIN4, PLK2, PLOD1, PLOD2, PLS1, PLSCR5, PLVAP, PLXDC2, PLXNA2, PLXNA4, PMF1, PMP22, PMS2, PNLIPRP1, PNPLA3, PNRC1, POLA2, POLE, POLE4, POLI, POLQ, POLR1A, POLR2E, POLR3D,
POMT1, POP5, POT1, POTEA, POTEB2, POU4F2, POU6F2, PPARGC1B, PPAT, PPEF2, PPFIBP1, PPHLN1, PPM1A, PPM1D, PPM1F, PPM1L, PPP1R16B, PPP1R1C, PPP1R2, PPP2R2A, PPP2R2B, PPP2R5E, PPP3CA, PPT1, PRDM2,
PRDM6, PRDM7, PRDM9, PREP, PREX1, PRICKLE2, PRIM2, PRKAA1, PRKAA2, PRKACB, PRKAG2, PRKAR2A, PRKAR2B, PRKCA, PRKCB, PRKCE, PRKCH, PRKCQ, PRKD1, PRKG1, PRMT8, PROX2, PRPF18, PRR16, PRR5L,
PRRG4, PRSS8, PRTN3, PRUNE2, PSD3, PSEN2, PSMA3, PSMB1, PSMD1, PSMD14, PSMD5, PSMD7, PSMD9, PSME4, PSMG2, PSTPIP2, PTAR1, PTGIS, PTGR1, PTGR2, PTH, PTK2B, PTN, PTPDC1, PTPN1,
PTPN12, PTPN2, PTPN21, PTPN3, PTPN5, PTPRB, PTPRC, PTPRD, PTPRG, PTPRK, PTPRM, PTPRN2, PTPRR, PTPRS, PTPRT, PTPRZ1, PUM1, PUS7, PXDNL, PZP, QKI, QPCT, QRICH1, QTGAL, R3HDM2,
RAB11FIP2, RAB18, RAB19, RAB22A, RAB2A, RAB31, RAB37, RAB3B, RAB3C, RAB3GAP2, RAB3IP, RAB40AL, RAB4A, RAB6B, RAB8B, RAB9A, RABGAP1, RACGAP1, RAD51, RAD51AP1, RAD54B, RAD54L2, RAF1, RAG1, RAMP3,
RANBP2, RAPGEF2, RAPGEF4, RAPH1, RAPSN, RARB, RARRES1, RASA1, RASA2, RASAL2, RASGRP3, RASSF10, RASSF5, RASSF6, RASSF8, RAVER2, RBAK, RBL1, RBM14, RBM20, RBM28, RBM33, RBM34, RBM39, RBM43,
RBM6, RBMS3, RBPJ, RCAN1, RCAN2, RD3, RECK, REEP1, REEP3, REEP5, RELN, RERE, REST, REV1, REV3L, RFC1, RFC3, RFK, RFPL1, RFTN2, RFX2, RGPD1, RGS3, RGS6, RGS7,
RGS9, RHEBP1, RHOB, RHOBTB1, RHOBTB2, RHOH, RHOJ, RIC8B, RIMBP2, RIMS2, RIN2, RND1, RNF121, RNF122, RNF126, RNF13, RNF146, RNF150, RNF152, RNF170, RNF180, RNF185, RNF19A, RNF2, RNF212,
RNF220, RNGTT, RNLS, ROBO1, ROBO2, ROCK1, ROCK2, ROR1, RORA, RORB, ROS1, RPAP1, RPH3A, RPH3AL, RPL37A, RPP25, RPRD1B, RPS5, RPS6KA1, RPS6KA2, RPS6KA5, RPS6KL1, RPTOR, RRAGC, RRM1,
RSPH3, RSPO2, RSRC1, RTF1, RTKN2, RTN4RL1, RTP4, RTTN, RUNDC3B, RUNX3, RYBP, RYR1, RYR2, RYR3, S100A7, S100G, S100PBP, S1PR1, SAMD3, SAMD4A, SAMD4B, SAMD8, SAMHD1, SAMSN1, SART3,
SASH1, SATB1, SATB2, SBNO2, SCAI, SCAMP1, SCAMP2, SCAPER, SCARA5, SCFD2, SCIN, SCMH1, SCN1A, SCN3A, SCN8A, SCPEP1, SDCCAG8, SDK1, SDK2, SDR9C7, SEC14L1, SEC14L5, SEC22A, SEC63, SEMA3C,
SEMA5A, SEMA5B, SEMG1, SENP5, SERINC5, SERP2, SERPINA1, SERPINA3, SERPINB3, SERPINB7, SERPINE2, SERPINI1, SESTD1, SETD2, SETD5, SETX, SF3B5, SFMBT2, SFRP2, SFTPC, SGCZ, SGIP1, SGK1, SGK3, SGMS1,
SGPP2, SH3BP5, SH3D19, SH3GL3, SH3KBP1, SH3RF1, SH3RF3, SHANK2, SHB, SHC3, SHC4, SHH, SHISA3, SHMT1, SHOC2, SHPK, SHPRH, SHROOM3, SI, SIAH1, SIAH2, SIAH3, SIGLEC15, SIN3B, SIRT1,
SIRT5, SIX1, SKAP1, SKAP2, SLC10A7, SLC11A2, SLC12A5, SLC12A8, SLC13A1, SLC13A3, SLC13A4, SLC15A4, SLC16A5, SLC16A7, SLC16A9, SLC17A9, SLC18A1, SLC1A3, SLC1A4, SLC22A1, SLC22A11, SLC22A15, SLC22A16, SLC22A23, SLC24A3,
SLC24A5, SLC25A18, SLC25A20, SLC25A32, SLC25A33, SLC26A3, SLC26A9, SLC27A4, SLC29A1, SLC29A3, SLC2A13, SLC2A14, SLC2A2, SLC30A10, SLC35A5, SLC35B1, SLC35F1, SLC38A1, SLC38A4, SLC38A6, SLC38A7, SLC39A10, SLC39A11, SLC41A2, SLC44A5,
SLC45A2, SLC46A2, SLC4A4, SLC6A17, SLC6A9, SLC7A14, SLC8A3, SLC9A7, SLCO1A2, SLCO1B3, SLCO3A1, SLCO5A1, SLCO6A1, SLFN11, SLIT1, SLIT2, SLMAP, SLU7, SMAD7, SMARCA2, SMARCA5, SMARCAL1, SMARCC1, SMO, SMPD3,
SMYD2, SMYD3, SNAP23, SND1, SNED1, SNRK, SNRNP40, SNRPN, SNTB2, SNTG2, SNX13, SNX16, SNX24, SNX3, SNX8, SOCS2, SOCS5, SOCS7, SORBS2, SORCS2, SORCS3, SORD, SOS1, SOX14, SOX17,
SOX5, SP100, SP140, SPAG16, SPAST, SPATA16, SPATA17, SPATA6, SPATS2, SPATS2L, SPC25, SPEF2, SPEG, SPHKAP, SPINK9, SPINT2, SPMAP2, SPOCD1, SPOCK1, SPOCK2, SPOCK3, SPRED1, SPSB4, SPTB, SPTBN1,
SRBD1, SRGAP1, SS18, SSBP1, SSBP2, SSBP3, SSH2, SSR3, ST18, ST3GAL1, ST3GAL5, ST6GAL1, ST6GALNAC3, ST6GALNAC5, ST7, ST8SIA1, ST8SIA6, STAC, STAMBPL1, STARD7, STAT4, STK10, STK11IP, STK3, STK32A,
STK32B, STK33, STK38L, STK39, STRBP, STRN, STX4, STX8, STXBP2, STXBP5, STXBP5L, STXBP6, STYK1, SUCNR1, SUDS3, SULF2, SULT1A1, SULT1B1, SUMO1, SUPT3H, SUSD1, SV2C, SVOP, SVOPL, SYCP3,
SYN2, SYNE1, SYNE2, SYNJ1, SYT10, SYT11, SYT6, SYT9, SYTL4, TAC1, TACC2, TACR1, TAF1A, TAF2, TAF4B, TAF5L, TANC1, TANC2, TARP, TAS2R38, TAS2R39, TAS2R40, TAS2R42, TAS2R5, TAS2R7,
TATDN1, TBC1D17, TBC1D2, TBC1D3F, TBC1D5, TBK1, TBPL1, TBX15, TBX22, TBXAS1, TCEAL5, TCF7L1, TCF7L2, TCHP, TCOF1, TDO2, TDRKH, TEAD1, TEAD4, TECTB, TEKT3, TEKTL1, TESC, TESK1, TEX14,
TEX264, TFAP2D, TFEC, TFRC, TGIF2, TGM2, TGS1, TH, THBS2, THEMIS, THRAP3, THRB, THSD4, THSD7A, THSD7B, TIAM1, TIFAB, TIGIT, TIMM10, TIMM9, TJP1, TJP2, TLE1, TLE4, TLK1,
TLL1, TLN1, TLR1, TLR10, TLR4, TLR6, TLX3, TM2D1, TM4SF1, TM9SF3, TMC5, TMC7, TMCC1, TMCO4, TMED2, TMED4, TMEFF2, TMEM106A, TMEM108, TMEM11, TMEM114, TMEM117, TMEM119, TMEM120B, TMEM131,
TMEM132B, TMEM132C, TMEM132D, TMEM135, TMEM163, TMEM167A, TMEM169, TMEM170B, TMEM176A, TMEM184B, TMEM214, TMEM219, TMEM38B, TMEM41B, TMEM51, TMEM67, TMEM71, TMIGD1, TMOD2, TMOD3, TMPRSS11A, TMPRSS11B, TMPRSS11F, TMPRSS4, TMTC1,
TMTC4, TNFAIP1, TNFRSF10B, TNFRSF21, TNFRSF9, TNFSF14, TNFSF8, TNIK, TNKS, TNKS2, TNNI3K, TNNT1, TNNT2, TNPO1, TNPO2, TNS3, TOB1, TOMM7, TOX, TOX2, TOX3, TP53BP2, TP53INP2, TP63, TPK1,
TPM1, TPRA1, TPTE, TRA2B, TRAF3, TRAF3IP2, TRAK2, TRAPPC9, TRDN, TRHDE, TRIB1, TRIM2, TRIM24, TRIM36, TRIM37, TRIM42, TRIM44, TRIM71, TRIO, TRPC4, TRPM3, TRPM7, TSC22D1, TSC22D2, TSC22D4,
TSEN15, TSHR, TSHZ2, TSHZ3, TSN, TSNAX, TSNAXIP1, TSPAN15, TSPAN33, TTC12, TTC13, TTC22, TTC27, TTC28, TTC29, TTC39C, TTC9, TTLL11, TTLL2, TTLL3, TTLL4, TTLL9, TUBG1, TUBGCP3, TUBGCP5,
TULP3, TWSG1, TXNDC16, TXNRD1, U2AF2, UBA6, UBAC2, UBASH3B, UBE2E1, UBE2E2, UBE2E3, UBE2R2, UBE2V1, UBE3A, UBE3C, UBP1, UBR3, UBR4, UBR5, UBTD1, UBTD2, UBTF, UBXN10, UFM1, UGP2,
UGT1A10, UGT1A6, UGT2B10, UGT2B4, ULK2, ULK4, UNC13B, UNC13C, UNC45B, UNC5B, UNC5C, UNC5D, UNC93A, UPB1, UPF1, UPF2, USH2A, USP10, USP14, USP15, USP20, USP28, USP30, USP31, USP32,
USP33, USP34, USP38, USP39, USP40, USP42, USP46, USP49, USP8, UST, UTP20, UVRAG, VAPA, VAPB, VAT1L, VAV1, VAV3, VCF2, VCL, VDAC2, VEGFA, VEPH1, VIM, VIPR2, VPS13A,
VPS13B, VPS26A, VPS37A, VPS41, VPS54, VRK1, VRK2, VSTM1, VSTM2A, VSTM2L, VWA3B, VWC2L, VWDE, WASF2, WASL, WDFY4, WDR1, WDR17, WDR20, WDR25, WDR26, WDR27, WDR35, WDR41, WDR70,
WDR74, WDR75, WDR89, WIPF1, WIPF3, WNK2, WNK4, WNT10A, WNT5B, WNT7A, WNT8A, WRN, WSB1, WSCD2, WT1, WTIP, WWC2, WWOX, WWTR1, XAF1, XCL1, XIRP2, XKR4, XKR6, XKR9,
XPO4, XPO6, XPO7, XRCC1, XTBD1, YAF2, YEATS2, YEATS4, YIPF5, YWHAE, YWHAQ, YWHAZ, ZBTB20, ZBTB40, ZC3H12A, ZC3H13, ZC3H3, ZC3HAV1, ZCCHC2, ZCCHC3, ZCCHC7, ZCCHC9, ZCWPW1, ZCWPW2, ZDBF2,
ZDHHC14, ZDHHC23, ZFAND2A, ZFAND5, ZFHX3, ZFHX4, ZFP64, ZFPM2, ZFR, ZFYVE26, ZHX1, ZHX3, ZIM2, ZIM3, ZMAT4, ZMYND8, ZNF10, ZNF121, ZNF124, ZNF180, ZNF181, ZNF2, ZNF208, ZNF212, ZNF214,
ZNF217, ZNF221, ZNF26, ZNF267, ZNF274, ZNF277, ZNF287, ZNF302, ZNF335, ZNF354A, ZNF354B, ZNF365, ZNF366, ZNF383, ZNF385A, ZNF385B, ZNF385D, ZNF398, ZNF416, ZNF423, ZNF431, ZNF442, ZNF445, ZNF462, ZNF488,
ZNF491, ZNF507, ZNF536, ZNF544, ZNF557, ZNF560, ZNF566, ZNF573, ZNF592, ZNF595, ZNF607, ZNF609, ZNF618, ZNF627, ZNF646, ZNF652, ZNF664, ZNF668, ZNF675, ZNF69, ZNF695, ZNF703, ZNF709, ZNF716, ZNF718,
ZNF727, ZNF763, ZNF766, ZNF775, ZNF778, ZNF780A, ZNF783, ZNF800, ZNF804A, ZNF804B, ZNF813, ZNF831, ZNF862, ZNF92, ZNFX1, ZPBP, ZRANB3, ZSCAN20, ZSWIM2, ZSWIM5, ZSWIM6, ZWINT, ZXDC, ZZZ3

Set: STAT3-23295773-U87-HUMAN
Study: PMID:23295773
